Organism: Homo sapiens
Source: singleCellBase
Tissue: Blood

Markers, PMID 33296686 (2):
CDK1 MKI67

Cell type: Cycling T cells, Blood
Papers: Low-Avidity CD4 + T Cell Responses to SARS-CoV-2 in Unexposed Individuals and Humans with Severe COVID-19
